Organism: Homo sapiens
Source: miEAA, TAM Function precursor

microRNAs (14):
hsa-mir-124-1, hsa-mir-124-2, hsa-mir-124-3, hsa-mir-1246, hsa-mir-1290, hsa-mir-182, hsa-mir-183, hsa-mir-218-1, hsa-mir-218-2, hsa-mir-376c, hsa-mir-9-1, hsa-mir-9-2, hsa-mir-9-3, hsa-mir-96

microRNA set: Neuron Differentiation
